Organism: Homo sapiens
Source: Rat Genome Database disease ontology annotations
Evidence codes: EXP inferred from experiment; IAGP association of genotype and phenotype; IEP expression pattern; ISO sequence orthology; ISS sequence or structural similarity

Genes annotated directly (14):
- LOC130002132: IAGP from ClinVar PMID:28492532
- SHH (sonic hedgehog signaling molecule): ISO PMID:9115210; ISS from MouseDO
- SUFU (SUFU negative regulator of hedgehog signaling): IAGP from ClinVar; IAGP from ClinVar PMID:12068298; IAGP from ClinVar PMID:16199547; 13 more
- LOC130002131: IAGP from ClinVar PMID:28492532
- PTH (parathyroid hormone): EXP from CTD PMID:24803734
- WBP1L (WW domain binding protein 1 like): IAGP from ClinVar PMID:12068298
- LOC130002133: IAGP from ClinVar PMID:16301862; IAGP from ClinVar PMID:25741868
- GLI1 (GLI family zinc finger 1): IEP PMID:15308259
- SMO (smoothened, frizzled class receptor): IEP PMID:15308259
- LOC130004614: IAGP from ClinVar PMID:28492532
- PTCH2 (patched 2): IAGP from ClinVar; IAGP from ClinVar PMID:16199547; IAGP from ClinVar PMID:17576681; 5 more
- LOC100507346 (uncharacterized LOC100507346): IAGP from ClinVar PMID:16301862; IAGP from ClinVar PMID:26467025; IAGP from ClinVar PMID:28492532
- GLI2 (GLI family zinc finger 2): EXP from CTD PMID:16936257
- PTCH1 (patched 1): EXP from CTD PMID:16405370; IAGP from ClinVar; IAGP from ClinVar PMID:10048928; 56 more

Disease: nevoid basal cell carcinoma syndrome
A syndrome characterized by multiple early-onset basal cell carcinoma, multiple jaw keratocysts and skeletal abnormalities.
Identifier: DOID:2512
Synonyms: basal cell nevus syndrome; BCNS; fifth phacomatoses; fifth phacomatosis; Gorlin-Goltz syndrome; Gorlin syndrome
Parent terms: is a bone development disease; is a syndrome; is a Odontogenic Cysts; is a Multiple Abnormalities; is a Multiple Basal Cell Carcinoma
Child terms with annotated genes: nevoid basal cell carcinoma syndrome 1 (3); nevoid basal cell carcinoma syndrome 2 (1)
